Organism: Xenopus tropicalis
Source: Alliance of Genome Resources disease annotations
Evidence codes: IEA electronic annotation

Associated genes (1):
- foxn1 (forkhead box N1): implicated via orthology, IEA based on FOXN1 (Hsa)

Further genes annotated to more specific terms (27):
- atp6v1b2 (ATPase, H+ transporting, lysosomal 56/58kDa, V1 subunit B2)
- cast (calpastatin)
- celsr1 (cadherin EGF LAG seven-pass G-type receptor 1)
- col7a1 (collagen type VII alpha 1 chain)
- ercc2 (excision repair cross-complementation group 2)
- fzd6 (frizzled class receptor 6)
- hoxc13 (homeobox C13)
- il17ra (interleukin 17 receptor A)
- il17rc (interleukin 17 receptor C)
- krt17 (keratin 17)
- krt61 (keratin 61)
- krt78 (keratin 78, gene 1)
- krt78.2 (keratin 78, gene 2)
- krt78.4 (keratin 78, gene 4)
- krt78.9 (keratin 78, gene 9)
- ldb1 (LIM domain binding 1)
- lmx1b (LIM homeobox transcription factor 1, beta, gene 1)
- LOC105947414 (adapter protein CIKS)
- mapk8 (mitogen-activated protein kinase 8)
- msx1 (msh homeobox 1)
- pex1 (peroxisomal biogenesis factor 1)
- plcd1 (phospholipase C delta 1)
- smarcad1 (SNF2 related chromatin remodeling ATPase with DExD box 1)
- stat1 (signal transducer and activator of transcription 1)
- tbc1d24 (TBC1 domain family member 24)
- tbc1d24.2 (TBC1 domain family, member 24, gene 2)
- tp63 (tumor protein p63)

Disease: nail disease
An integumentary system disease that is located in nail.
Identifier: DOID:4123
Synonyms: nail diseases
Parent terms: is a integumentary system disease; is a skin disease
Child terms with annotated genes: pachyonychia congenita (3); T-cell immunodeficiency, congenital alopecia, and nail dystrophy (1); dermatopathia pigmentosa reticularis (1); pure hair and nail ectodermal dysplasia (4); photosensitive trichothiodystrophy 1 (1); chronic mucocutaneous candidiasis (5); Malformed Nails (11); Leukonychia Totalis (2); nail-patella syndrome (2)
